PMC6778131-41467 2019 12494 MOESM13 ESM.xlsx-Figure S3b-BCL2-MYC Day 75 MYC
Homo sapiens, Enrichr library Rummagene transcription factors

Study: PMC6778131
Set type: gene sets mined from supplementary tables of open-access papers
Resource: https://rummagene.com/

Genes (681):
AARS2, ABCB1, ABL1, ACACA, ACOT1, ACOT2, ACTB, ACTG1, ACVR1, ACVR2A, ADRA1D, AFDN, AFF2, AFF3, AFF4, AHNAK, AHNAK2, AKAP8, AKAP9, AKT1, AKT2, AKT3, ALG1, ALG1L2, ALK,
ALOX12B, ANGPTL6, ANKLE2, ANKRD11, ANKRD12, APC, APCDD1, AR, ARAF, ARHGEF12, ARHGEF3, ARID1A, ARID1B, ARID2, ARID5B, ASH2L, ASXL1, ASXL2, ASXL3, ATAD5, ATM, ATP10A, ATRX, AURKB, AXIN2,
AXL, B2M, BAD, BARD1, BAX, BAZ2A, BAZ2B, BBS10, BCL10, BCL11A, BCL11B, BCL2, BCL2A1, BCL3, BCL6, BCL7A, BCL9, BCOR, BCR, BIK, BIRC2, BIRC3, BLM, BMPR1A, BORCS8-MEF2B,
BRAF, BRCA1, BRCA2, BRD4, BRIP1, BTG1, BTG2, BTK, BUB1B, CABIN1, CAD, CALR, CAMTA1, CARD11, CASP8, CAST, CBL, CBLB, CBLC, CCDC66, CCNB1IP1, CCND2, CCND3, CD22, CD274,
CD36, CD70, CD74, CD79A, CD79B, CD83, CDC50A, CDH1, CDH11, CDKN1B, CDKN2A, CDKN2B, CDT1, CDX2, CHD1, CHD1L, CHD2, CHD4, CHEK1, CHEK2, CHUK, CIC, CIITA, CLASP1, CLCA4,
CLDND2, CNPY4, COL11A1, CPS1, CREBBP, CRTC3, CSNK2A1, CSNK2A3, CTNNB1, CUL4A, CUL7, CUX1, CXCR4, CYLD, D2HGDH, DCHS1, DCLRE1C, DDB1, DDX1, DDX10, DDX17, DDX3X, DDX3Y, DDX6, DEK,
DHCR7, DIAPH3, DIS3, DLGAP2, DLK1, DMXL1, DNM2, DOCK2, DOT1L, DPP7, DPYD, DSC3, DTX1, DUSP2, DUSP4, DUSP6, E2F1, E2F3, EBF1, EED, EGFR, EIF4A2, EIF4E, ELF3, ELP2,
EML4, EP300, EPHA3, EPHA5, EPHA6, EPHA7, EPHB2, EPPK1, ERAP1, ERBB4, ERC1, ERCC2, ERCC5, ERCC6, ERG, ETS1, ETV1, ETV6, EWSR1, EXO1, EXOSC6, EXT2, EZH2, EZR, FANCA,
FANCD2, FANCI, FANCL, FANCM, FAS, FAT1, FAT4, FBXO11, FBXW5, FBXW7, FCGR2A, FCGR2B, FCGR2C, FCRLB, FGF14, FGFR2, FGFR3, FGFRL1, FHIT, FIP1L1, FLT1, FLT3, FMN2, FOXA2, FOXO1,
FOXO3, FOXP1, FUBP1, FYN, FZD10, GADD45B, GAS7, GATA2, GATA3, GBP1, GBP2, GBP3, GLI3, GMPS, GNA12, GNA13, GNAI2, GNAQ, GOLGA5, GON4L, GOPC, GPC3, GRB2, GSK3B, GTF2H2,
GTF2H2C, GTF2H2C_2, GTSE1, GUF1, H1-2, H1-3, H1-4, H1-5, H2AC18, H2AC19, H2AC4, H2AC8, H2BC11, H2BC13, H2BC5, H3-3A, H3-5, H3C13, H3C14, H3C15, H3C2, HASPIN, HDAC2, HDAC7, HLA-DMA,
HLA-DRB1, HLA-DRB3, HLA-DRB4, HLA-DRB5, HNF1A, HOXA11, HOXA9, HSP90AA1, HSP90AA4P, HSP90AB1, HSP90AB3P, ID3, IFNGR1, IGSF8, IKBKB, IKBKE, IKZF1, IKZF2, IKZF3, IL10, IL21R, IL6, IL6ST, INHA, INHBA,
INPP4B, INPP5D, INSR, IRF1, IRF2BP2, IRF4, IRF8, IRS1, IRS2, ITPKB, JAK1, JAK2, JAKMIP2, JARID2, KANK2, KAT6B, KCTD3, KDM2B, KDM6A, KDM6B, KDR, KEAP1, KHDRBS2, KIAA0586, KIAA1549,
KIF2B, KIF5B, KIT, KLF2, KLHL14, KLHL6, KMT2A, KMT2C, KMT2D, KNL1, KRAS, KTN1, L1CAM, LATS2, LDHA, LIFR, LIG4, LIPE, LMF2, LRIG1, LRP1B, LRP5, LRRK2, LRRN3, LTB,
LYN, MACF1, MAGEB6, MAGEB6B, MAGEL2, MAGI2, MAGT1, MAML2, MAP2K1, MAP2K4, MAP3K1, MAP3K4, MAP3K7, MAP4K4, MAPK8IP1, MCL1, MDC1, MDN1, MECOM, MED12, MED12L, MED26, MEF2A, MEF2B, MEF2C,
MET, MFHAS1, MGA, MIPEP, MITF, MKI67, MLH1, MLH3, MLLT1, MLLT10, MLLT6, MNX1, MPEG1, MPL, MSH2, MSH3, MSH6, MSI2, MSN, MST1R, MTAP, MTNR1A, MTOR, MUC1, MYD88,
MYH11, MYH9, MYO18A, MYO18B, NAP1L3, NAV3, NBN, NCKIPSD, NCOA1, NCOA3, NCOR1, NCOR2, NEDD4L, NEFH, NEGR1, NF1, NFKB2, NFKBIA, NFKBIE, NFKBIZ, NIN, NLRP3, NLRP5, NOD1, NOTCH1,
NOTCH2, NOTCH3, NOTCH4, NPAT, NR4A2, NSD1, NSD2, NTRK2, NTRK3, NUMA1, NUP214, NUP98, OBSCN, OFD1, OMD, OR4C16, OR4C46, OR51F1, OR5T2, OSBPL10, OTX2, PABPC1, PABPC3, PARP1, PARP3,
PARP4, PAX5, PAX8, PBRM1, PBX1, PCBP1, PCDHA10, PCDHGA2, PCLO, PCM1, PCSK7, PDCD11, PDE4DIP, PDGFRB, PDPK1, PDPK2P, PDS5B, PER1, PFN1, PGR, PHF6, PICALM, PIEZO1, PIK3C2G, PIK3C3,
PIK3CA, PIK3CD, PIK3CG, PIK3R1, PIK3R2, PIM1, PLCG2, PLEC, PMS1, PMS2, POLE, POLQ, POM121L12, POU2AF1, POU5F1, POU5F1B, PPARG, PRDM1, PRDM16, PRDM2, PRF1, PRKCQ, PRKDC, PRKN, PTCH1,
PTEN, PTK2, PTPN1, PTPN23, PTPN6, PTPRC, PTPRD, PTPRO, PTPRS, PTPRT, PUM3, RAC2, RAD21, RAD50, RAF1, RALGDS, RANBP17, RAP1GDS1, RASA1, RB1, RBM10, RC3H1, RECQL4, REL, RELN,
RHOA, RICTOR, RIOX1, RNF213, RNF43, ROBO1, ROBO2, ROR2, ROS1, RPA1, RPTOR, RRAGA, RRAGB, RRAGC, RRAGD, RSPO3, RTL9, RUNX1, RUNX1T1, S1PR2, SDHD, SECISBP2L, SELENON, SEMA3C, SEPTIN8,
SETD1B, SETD2, SETDB1, SF3B1, SGK1, SIGLEC10, SIGLEC11, SIGLEC16, SIN3A, SKP2, SLA, SLC27A3, SLC38A8, SLC45A3, SMAD2, SMAD4, SMARCA1, SMARCA4, SMO, SNAP25, SNED1, SNX29, SNX29P2, SOCS1, SOX17,
SOX4, SPEN, SPOP, SRRM2, SRSF2, STAG2, STAT3, STAT4, STAT6, SUZ12, SYK, SYNE1, SZT2, TAF1, TAF1L, TAGAP, TBL1XR1, TCF3, TCHH, TCL1A, TEK, TENT5C, TET2, TET3, TFAP4,
TFEB, TLL2, TLR2, TLX1, TMSB4X, TNF, TNFAIP3, TNFRSF10A, TNFRSF10B, TNFRSF10C, TNFRSF10D, TNFRSF14, TNFRSF17, TNIK, TNK2, TNKS, TOP2A, TOX, TP53, TP63, TPR, TRAF3, TRAF5, TRAF7, TRIM2,
TRIOBP, TRIP11, TRIP6, TRRAP, TSC1, TSC2, TSC22D1, TSHZ1, TSHZ2, TSHZ3, TTN, TUSC3, TYK2, TYMS, UBE2A, UBR4, UBXN11, UCKL1, USP9X, VPS13C, VPS13D, VWA8, WDR90, WHAMM, WNK1,
WWOX, XPO1, XRCC2, XRCC3, XRCC5, XRCC6, YAP1, YES1, YY1AP1, ZBTB16, ZC3H12A, ZFHX3, ZFP36, ZFP36L1, ZFP36L2, ZGRF1, ZKSCAN3, ZKSCAN4, ZMYM2, ZMYM3, ZNF281, ZNF486, ZNF506, ZNF521, ZNF608,
ZNF679, ZNF722, ZNF735, ZNF804A, ZNF804B, ZNF880
